Cell type: Deiters’ cell, Cochlear duct
Species: Mus musculus
Database: CellMarker 2.0
Cell Ontology: CL:0000635
Papers: Mapping the regulatory landscape of auditory hair cells from single-cell multi-omics data. Genome research 2021 (PMID 33837132)
Tissue: Cochlear duct
Condition: normal

Marker genes (3):
- Fgfr3 (fibroblast growth factor receptor 3): experiment (PMID 33837132)
- Hes5 (hes family bHLH transcription factor 5): experiment (PMID 33837132)
- Prox1 (prospero homeobox 1): experiment (PMID 33837132)
